# Oogenesis

Organism: Homo sapiens
Source: Human Protein Atlas

Genes (26):
NANOS3 PAQR5 PABPC1L PAQR8 NOBOX METTL3 PAQR7 PANX1 YTHDF2 IHO1 ZAR1L SOHLH2 RBM46 YTHDC2 MARF1 FIGLA TRIP13 STRA8 HORMAD1 PIWIL2 ZGLP1 DIAPH2 ZAR1 REC114 TAF4B
LSM14B
